Translation initiation complex formation
Rattus norvegicus, Reactome, Enrichment Map gene sets

Identifier: R-RNO-72649.1
Note: members projected from human orthologs

Genes (59):
Eif4g1, Eif2s1, Rps17, Rps8, Rps16, Rps23, Rps4x, Rps26-ps13, Rps27, Rps29, Rps4x-ps13, Eif3d, Eif4e, Eif4a1, Eif3f, Rps11, Rps2, Rps15a, Rpsa, Rps7, Rps14, Eif3g, Rps25, Eif3i, Eif3a,
Rps12l8, Eif3l, Eif3m, Rps27l, Eif2s3, Rps9, Eif3b, Rps5, Pabpc1, Rps18, Rps3, Rps15, Rps27a, Rps26, Eif3e, Eif3c, Rps20, Rps13, Rps10, Eif3j, Rps24, Eif4a2, Eif2s2, AABR07029195.1, Rps21,
Rps19, Eif3k, Fau, Eif1a, Eif4h, Rps28, Eif3h, Rps6, Rps3a
